GO term: sn-glycerol 1-phosphatase activity
Species: Mus musculus
Database: Gene Ontology annotations
Description: Catalysis of the reaction: H2O + sn-glycerol 1-phosphate = glycerol + phosphate.
Identifier: GO:0000121
Parent terms: is a phosphatase activity
Aspect: molecular function
Evidence codes: EXP inferred from experiment; IEA electronic annotation; ISO sequence orthology

Genes annotated directly (1):
- Pgp (phosphoglycolate phosphatase): enables, EXP PMID:26755581; ISO; IEA
